small visceral yolk sac
Mus musculus, Mouse Genome Informatics, Mammalian Phenotype annotations of single-gene genotypes

reduced size of the extraembryonic tissue membrane, formed from the visceral endoderm and the extraembryonic mesoderm, which is located ventral to the embryonic disc and is connected to the presumptive midgut of the embryo

Identifier: MP:0012131
Synonyms: small secondary yolk sac; small umbilical vesicle; small vitelline sac; small yolk sac
Parent terms: is a abnormal visceral yolk sac morphology

Genes whose perturbation gives this phenotype (9):
- Exoc4 (exocyst complex component 4): Exoc4<Gt(SABetageo4)Sor>/Exoc4<Gt(SABetageo4)Sor> PMID:1653172
- Dnmt1 (DNA methyltransferase 1): Dnmt1<tm1Jae>/Dnmt1<tm1Jae> PMID:1606615
- Cd2bp2 (CD2 cytoplasmic tail binding protein 2): Cd2bp2<tm1.2Tbh>/Cd2bp2<tm1.2Tbh> PMID:26082520
- Fgfr1 (fibroblast growth factor receptor 1): Fgfr1<tm1Led>/Fgfr1<tm1Led> PMID:8001823
- Hnf4a (hepatic nuclear factor 4, alpha): Hnf4a<tm1Dnl>/Hnf4a<tm1Dnl> PMID:7958910
- Tonsl (tonsoku-like, DNA repair protein): Tonsl<em1Tjch>/Tonsl<em1Tjch> PMID:30773278
- Ptk2 (PTK2 protein tyrosine kinase 2): Ptk2<tm1Imeg>/Ptk2<tm1Imeg> PMID:7478517
- Lmo2 (LIM domain only 2): Lmo2<tm1Thr>/Lmo2<tm1Thr> PMID:8033210
- Tfdp1 (transcription factor Dp 1): Tfdp1<tm1Lili>/Tfdp1<tm1Lili> PMID:12588846
